Organism: Homo sapiens
Source: DGIdb

Targets (4):
- BRAF (B-Raf proto-oncogene, serine/threonine kinase): JAX-CKB
- CTNNB1 (catenin beta 1): JAX-CKB
- KIT (KIT proto-oncogene, receptor tyrosine kinase): JAX-CKB
- MAP2K1 (mitogen-activated protein kinase kinase 1): JAX-CKB

Compound: WNTinib
